# chromosome 9p deletion syndrome

Organism: Homo sapiens
Source: Alliance of Genome Resources disease annotations
Evidence codes: IEA electronic annotation

A chromosomal deletion syndrome characterized by trigonocephaly, flattened occiput midface hypoplasia, long philtrum, prominent forehead, broad flat nasal bridge, anteverted nares, malformed external ears, hypertelorism, hypertonia, delayed psychomotor development and that has material basis in a contiguous gene deletion on the short arm of chromosome 9.

Associated genes (1):
- FREM1 (FRAS1 related extracellular matrix 1): implicated via orthology, IEA based on Frem1 (Mmu)

Identifier: DOID:0060732
Synonyms: 9p syndrome; Alfi syndrome; chromosome 9, monosomy 9p; Monosomy 9p; monosomy 9p syndrome
Parent terms: is a chromosomal deletion syndrome
